Organism: Sus scrofa
Source: Gene Ontology annotations
Aspect: biological process
Evidence codes: IBA biological aspect of ancestor; IEA electronic annotation

Genes annotated directly (1):
- MTHFD2L (methylenetetrahydrofolate dehydrogenase (NADP+ dependent) 2 like): involved in, IBA

Genes annotated directly: involved in, IEA (6):
MTHFD1L, DHFR, SHMT1, SHMT2, TYMS, ALDH1L1

Genes annotated directly: involved in, IBA; IEA (4):
- MTHFR (methylenetetrahydrofolate reductase)
- MTHFD2 (methylenetetrahydrofolate dehydrogenase (NADP+ dependent) 2, methenyltetrahydrofolate cyclohydrolase)
- MTHFS (methenyltetrahydrofolate synthetase)
- MTHFD1 (methylenetetrahydrofolate dehydrogenase, cyclohydrolase and formyltetrahydrofolate synthetase 1)

GO term: tetrahydrofolate interconversion
The chemical reactions and pathways by which one-carbon (C1) units are transferred between tetrahydrofolate molecules, to synthesize other tetrahydrofolate molecules.
Identifier: GO:0035999
Synonyms: folate cycle; folate transformations
Parent terms: is a one-carbon metabolic process; is a tetrahydrofolate biosynthetic process
